# gmp

Organism: Homo sapiens
Source: Harmonizome dataset GeneRIF Biological Term Annotations
Set type: biological term
Association: gene-biological term associations from literature-supported statements describing functions of genes
Measurement: association by literature curation

Genes (24):
PGF, GBP1, MAPK1, FN1, PDE3B, MAPK3, ADRB3, NOS3, CALCA, SMPD1, LIPE, FLT1, CD47, PRTFDC1, VIP, NPR1, LYN, PDE5A, GMPR2, GBP2, UCHL1, MPPED2, TGM3, THBS1
